# agenesis of the corpus callosum with peripheral neuropathy

Organism: Xenopus tropicalis
Source: Alliance of Genome Resources disease annotations
Evidence codes: IEA electronic annotation

A neurodegenerative disease characterized by autosomal recessive inheritance with early onset of severe sensory-motor polyneuropathy, variable degree of agenesis of the corpus callosum, amyotrophy, hypotonia, and cognitive impairment that has material basis in homozygous or compound heterozygous mutation in the SLC12A6 gene on chromosome 15q14.

Associated genes (1):
- slc12a6 (solute carrier family 12 member 6): implicated via orthology, IEA based on SLC12A6 (Hsa), Slc12a6 (Mmu)

Identifier: DOID:0090003
Synonyms: ACCPN; agenesis of corpus callosum with neuronopathy; agenesis of corpus callosum with peripheral neuropathy; Agenesis of Corpus Callosum with Polyneuropathy; Andermann syndrome; Charlevoix disease
Parent terms: is a autosomal recessive disease; is a neurodegenerative disease; is a neuropathy; is a Agenesis of Corpus Callosum
